Transcription factor: ZNF331 (zinc finger protein 331)
Species: Homo sapiens
Database: ChEA3 tissue library, lymphatic
Content: genes co-expressed with the factor in samples of this tissue

Co-expressed genes (300):
C17orf107, PPP1R15B, PTGER4, YPEL5, TSPYL2, SLC2A3, PER1, PHF1, NR4A2, TNFSF9, CRYBG1, USP36, KDM6B, HSPH1, CCNH, NFKBIZ, PBX4, CXCR4, ASTL, AREG, DEDD2, HECA, TAGAP, TNFSF8, CHMP4BP1,
PIGA, ELF1, TSC22D3, NSMCE3, TP53BP2, KLF6, JUND, TRAV4, GPR183, DUSP8, PFKFB3, PRDM1, PNRC1, CD69, ZNF394, CDR2, RGS1, BCAS2, CDKN1B, DUSP5, RGCC, DUSP2, HABP4, CEP120, TULP2,
BTG3, NFKBID, DUSP1, BTG1, CCNT1, WNT10B, RPL4P1, KRTAP16-1, GNA13, CTB-50E14.5, ATXN7, ZCCHC12, PPP1R26P3, ARRDC3, RP13-93L13.1, TENT4B, CCDC66, CNOT6L, CT476828.21, CT476828.5, HSP90AA1, RP11-779O18.2, TRAV8-1, CACNA1I, SGTB,
NLRP3, CALY, PRKACG, PMAIP1, TENT5C, MXI1, CCNHP1, AKIRIN1, RP11-213G2.3, JUN, JUNB, CRTAM, ARL4C, ZDHHC20P1, CT476828.20, SYNGAP1, KLRF1, P2RY10, LY9, FBXO33, DNAJB1, TNFAIP3, PPP1R2C, GPRASP1, PIK3IP1,
TRAV5, TRIM39, PLCH2, TTC39B, ZNF165, TERF2IP, CBX3P2, MYLIP, SYTL3, WHAMM, TRABD2A, CD28, FOSL2, IL2, CD160, CHMP1B, ZBTB21, SFMBT1, TRAV14DV4, NKRF, ANKRD37, GLA, KRTAP12-3, PARP8, RNF19A,
GOLGA6L2, VPS37B, RP11-715L17.1, TMEM114, ZNF831, IFRD1, ZFP36, CH17-8C20.5, SRSF7, PPP1R15A, SH3YL1, SH2D6, JHY, TMX4, RTP5, RP11-798K23.3, BRDT, PRMT9, CCSER2, SC5D, ZBTB10, RNF222, TRAV29DV5, UBC, CST7,
DNAJA1, CH507-42P11.8, IFNL4P1, PRXL2C, CCNI, PPTC7, PITPNC1, USP17L9P, CREM, ZBTB25, STIM2, RUNX3, PLK3, CXorf65, ACER1, ZFP36L2, MCL1, GPRIN3, JOSD1, FAM90A15, CCL3L1, ETV3, IFFO2, PNMA3, PROP1,
ANKK1, GRM2, RP11-432M8.5, PIK3R1, JMY, CCL20, RLF, RP11-622C24.1, PHF12, TNK1, ITPKB, SARAF, RSRC2, NFATC2, ARID5B, HELB, TRAV12-1, DUX4L33, RP11-437B10.1, U82671.8, SIRT1, IKZF5, CEP95, FAM177A1, RP11-147B8.4,
BRD2, PCNX2, DNAJB6, OR1F2P, EVI2A, FEM1C, POM121L12, CTLA4, HERPUD2, CSGALNACT2, MYBL1, CHORDC1, TXLNG, SERPINB9, OFD1, ARGFXP2, TOB1, TRAT1, RP11-693N9.2, KMT5C, TRAV3, CH25H, EPGN, MARCHF9, RP11-564C4.4,
RP11-475C16.1, LPAR2, VCPKMT, RAB21, CNST, RP11-536C10.11, THAP2, KLHL32, ACSL6, C9orf72, RP5-892F13.2, CLK1, CD55, RAB9A, TIPARP, TRAV12-2, FGF9, PPP1R26P5, BEX5, NFKBIA, CCDC59, HSPA1L, AMD1P4, YPEL1, TBX21,
PLEKHA1, FAM107B, CCL3L3, NR4A3, GIPR, TRBV6-4, CRTC2, CSRNP1, SESN1, REL, GLIPR1, BICD1P1, CD5, SFI1, ZNF10, RP11-404K5.2, LTK, PIP4K2A, HAUS3, OTUD4, FOXO1, GTF2B, FAM231A, UBALD2, RHOH,
SMAD3, PHF10, SLFN11, TRGV11, ZBTB4, HSPA1A, TESK1, GPR155, KRTAP10-12, HEXIM1, SIDT1, METRNL, RYBP, EOLA1, YTHDC1, SLAIN2, ITK, DTHD1, RP11-6B19.3, CROCCP1, RP11-989E6.11, TRAV8-6, ORAI1, TPT1P7, OR4C5
